Gene list: PXN
Species: Homo sapiens
Database: Harmonizome dataset Pathway Commons Protein-Protein Interactions
Description: paxillin. This gene encodes a cytoskeletal protein involved in actin-membrane attachment at sites of cell adhesion to the extracellular matrix (focal adhesion). Alternatively spliced transcript variants encoding different isoforms have been described for this gene. These isoforms exhibit different expression pattern, and have different biochemical, as well as physiological properties (PMID:9054445). [provided by RefSeq, Aug 2011] (NCBI Entrez Gene Database, 5829)
Link: http://www.ncbi.nlm.nih.gov/gene/5829
Set type: interacting protein
Association: protein-protein associations from low-throughput or high-throughput protein-protein interaction data
Measurement: association by data aggregation

Genes (393):
AASS, ABL1, ACO1, ACTG1, ADAM10, ADAM17, AHCY, ANXA2, APC, AR, ARF6, ARHGAP5, ARHGEF7, ARID3B, ASAP1, ASAP2, ATP2A2, ATP2B1, ATP2B2, ATP2B3, ATP2B4, ATP5F1B, ATXN10, BANF1, BCAR1,
BCAR3, BCL2, BCR, BLK, CACNA1A, CACNA1B, CACNA1C, CACNA1D, CACNA1E, CACNA2D2, CACNA2D3, CACNB1, CACNB2, CACNB3, CACNB4, CACNG2, CACNG4, CAPRIN1, CAPZA2, CASP3, CATSPER1, CATSPER2, CATSPER3, CATSPER4, CATSPERB,
CATSPERD, CATSPERG, CAV1, CBL, CBLB, CCDC80, CDC42, CDCP1, CDK1, CDK5, CEACAM1, CHMP5, CKAP4, CLIC2, CLTC, CNGA1, CNGB1, CNTROB, COG5, COL12A1, COL1A1, COL1A2, COL4A1, COL5A1, COL5A2,
COL6A1, COL6A2, COL6A3, COL8A1, CREB3L2, CRK, CRKL, CSE1L, CSK, CTNNA1, CTNNB1, CTNND1, CTTN, CXCL12, CXCR4, DBT, DCTN4, DDX1, DGUOK, DNAH3, DNAJA1, DNAJA2, DNAJA3, DOK2, DSTN,
DVL1, EEF1A1, EFNB1, EGF, EGFR, EIF2B3, EMD, ENO1, EPHA2, EPHB1, EPHB4, ERBB2, EWSR1, FAAH, FASTKD4, FAU, FGR, FHL2, FKBP1B, FLNA, FN1, FYN, G3BP1, GAB1, GAPDH,
GART, GDNF, GFRA1, GIT1, GIT2, GNAI1, GNAI2, GNAI3, GNAO1, GNAZ, GNB1, GNG2, GRB2, GSK3A, GSK3B, GSN, H1-4, H1-6, H2AC7, H2BC12, H2BC7, H4C6, HCK, HMGA2, HNRNPF,
HNRNPH1, HNRNPK, HNRNPM, HSP90AA1, HSP90AB1, HSPA1B, HSPA5, HSPA8, HSPA9, HSPB1, HSPD1, HTR3A, HTR3B, HTR3C, HTR3D, IGBP1, IGF1, IGF1R, ILK, IQGAP1, IRS1, ITGA4, ITGA5, ITGA6, ITGA9,
ITGAV, ITGB1, ITGB3, ITGB5, ITPR1, ITPR2, ITPR3, JAK2, KDR, KPNB1, KRT1, KRT14, KRT17, KRT5, KRT6A, LCK, LGALS1, LIMK1, LMNA, LRP1, LRPAP1, LRRC59, LYN, MAP4, MAPK1,
MAPK14, MAPK3, MAPK8, MATK, MCOLN1, MCOLN2, MCOLN3, MICAL1, MVP, MYH9, MYL6, NAA10, NARS1, NCK1, NDEL1, NEDD8, NEDD9, NF2, NLRP12, NONO, NUDCD2, ORAI1, P2RX1, P4HA1, P4HB,
PABPC1, PAK1, PAK3, PAK4, PARVA, PCOLCE, PDIA3, PDPK1, PEX19, PIK3CA, PIK3R1, PKD1, PKLR, PKM, PKP2, POLR1D, PPP2CA, PPP2R5C, PRDX1, PRKACA, PRKACB, PRKACG, PRKAR1A, PRKAR1B, PRRG2,
PTBP1, PTEN, PTK2, PTK2B, PTK6, PTPN1, PTPN11, PTPN12, PTPRB, PTPRC, PTPRG, PTPRH, PTPRJ, PTPRK, PTPRO, PTPRT, PTPRZ1, RAB8B, RAC1, RAP1A, RAP1B, RASA1, REPS2, RET, RGS1,
RNF5, RPL10, RPL11, RPL13, RPL14, RPL15, RPL17, RPL19, RPL21, RPL22, RPL23, RPL26, RPL27, RPL28, RPL29, RPL3, RPL38, RPL4, RPL5, RPL6, RPL7, RPL8, RPLP0, RPLP2, RPS23,
RPS24, RPS27, RPS6, RPS6KB1, RPS7, RPSA, RRBP1, RYR1, RYR2, RYR3, S100A11, SDC4, SEC23B, SEC24D, SELE, SERPINH1, SFN, SFPQ, SHB, SHC1, SLC25A3, SLC25A5, SLC3A2, SLC4A1AP, SORBS1,
SRC, SRI, SRSF3, SSBP1, STAT3, STIM1, SUMO1, SYK, TFCP2, TGFB1I1, TGM2, TLN1, TM7SF2, TMPO, TNC, TNK2, TPCN1, TPCN2, TRDN, TRIM29, TRIP6, TRPA1, TRPC1, TRPC3, TRPC4,
TRPC4AP, TRPC5, TRPC6, TRPC7, TRPM1, TRPM2, TRPM3, TRPM6, TRPM7, TRPM8, TRPV1, TRPV2, TRPV3, TRPV4, TRPV5, TRPV6, TUBA1A, TUBA1B, TUBA3C, TUBA8, TUBB, TUBB4B, TUBG1, TUBG2, TXN,
UBB, UBC, VCAM1, VCL, VEGFA, VIM, WASF2, XPO1, XPOT, XRCC5, XRCC6, YBX1, YES1, YWHAE, YWHAQ, YWHAZ, ZFYVE27, ZYX
